# PLK4 (polo like kinase 4)

Organism: Homo sapiens
Source: KEA3, ARCHS4.coexp library
Content: genes co-expressed with the kinase across public RNA-seq samples

Co-expressed genes (300):
ABCE1, ANLN, ARHGAP11A, ARHGAP19, ASPM, ATAD2, ATAD5, AURKA, AURKB, BARD1, BEND4, BIRC5, BLM, BORA, BRCA1, BRCA2, BRIP1, BUB1, BUB1B, BUB3, CBX3, CBX5, CCNA2, CCNB1, CCNB2,
CCNF, CCT2, CCT3, CCT4, CCT5, CCT6A, CCT7, CCT8, CDC20, CDC25A, CDC25C, CDC45, CDC6, CDC7, CDCA2, CDCA3, CDCA4, CDCA5, CDCA7, CDCA7L, CDCA8, CDK1, CDKN3, CENPA, CENPE,
CENPF, CENPH, CENPI, CENPN, CENPO, CENPU, CEP55, CHAF1A, CHEK1, CIP2A, CKAP2, CKAP2L, CKAP5, CKS1B, CKS2, CLSPN, CNOT1, CSE1L, CTPS1, DBF4, DDIAS, DDX21, DEK, DEPDC1, DEPDC1B,
DHFR, DHX15, DHX9, DIAPH3, DLGAP5, DNA2, DNAJC9, DSCC1, DSN1, DTL, E2F1, E2F7, E2F8, ECT2, ERCC6L, ESCO2, ESPL1, EXO1, FANCB, FANCD2, FANCI, FBXO5, FEN1, FOXM1, FUBP1,
G3BP1, GINS1, GINS2, GLO1, GMNN, GMPS, GTSE1, H2AX, H2AZ1, HASPIN, HAUS6, HEATR1, HELLS, HJURP, HMGB1, HMGB2, HMGN2, HMMR, HNRNPA1, HNRNPA2B1, HNRNPAB, HNRNPC, HNRNPD, HNRNPF, HNRNPU,
HSPD1, IGF2BP3, ILF2, ILF3, INCENP, IPO5, IPO7, IQGAP3, KIF11, KIF14, KIF15, KIF18A, KIF20A, KIF20B, KIF22, KIF23, KIF24, KIF2C, KIF4A, KIFC1, KNSTRN, KNTC1, KPNA2, KPNB1, LBR,
LDHB, LIN9, LMNB1, LMNB2, LRPPRC, LRR1, MAD2L1, MASTL, MCM10, MCM3, MCM4, MCM5, MCM6, MCM7, MDC1, MELK, MGME1, MKI67, MND1, MSH2, MSH6, MTFR2, MTHFD1, MYBL2, NAP1L1,
NASP, NCAPD2, NCAPD3, NCAPG, NCAPG2, NCAPH, NDC1, NDC80, NEIL3, NEK2, NEMP1, NOLC1, NONO, NPM1, NSD2, NUDT21, NUF2, NUP153, NUP155, NUP205, NUP50, NUSAP1, OIP5, ORC1, PA2G4,
PAICS, PARP1, PARPBP, PBK, PCLAF, PCNA, PIMREG, PKMYT1, PLK1, POC1A, POLA1, POLE, POLE2, POLQ, PRC1, PRIM1, PRKDC, PSIP1, PTGES3, RACGAP1, RAD18, RAD21, RAD51, RAD51AP1, RAD54B,
RAD54L, RAN, RBBP8, RCC1, RCC2, RFC3, RFC4, RFC5, RRM1, RRM2, RUMY1, RUMY2, RUMY3, RUMY4, SACK1D, SAE1, SASS6, SERBP1, SET, SFPQ, SGO1, SGO2, SHCBP1, SKA3, SKP2,
SLC16A1, SMC1A, SMC2, SMC3, SMC4, SPAG5, SPC24, SPDL1, SRSF1, SRSF10, SRSF2, SSRP1, STIL, SUPT16H, SUV39H2, SYNCRIP, TARS1, TCF19, TCP1, TEAD2, TFAM, TFDP1, TICRR, TIMELESS, TK1,
TMPO, TOP2A, TOPBP1, TPX2, TRIP13, TROAP, TTF2, TTK, TUBA1B, TUBB, TYMS, U2SURP, UBA2, UBE2C, UBE2T, USP1, VRK1, WDHD1, WDR76, XPO1, XRCC5, XRCC6, ZNF367, ZWILCH, ZWINT
